# Secondary Lens fiber - Eye

Organism: Homo sapiens
Source: Enrichr library HuBMAP ASCTplusB augmented 2022
Set type: marker genes of a cell type
Resource: https://hubmapconsortium.github.io/ccf-asct-reporter/

Genes (101):
PLEKHM2 STK17A PEX7 CYTH2 SSR4P1 CHMP4B UBE2J2 CAPN10 UBE3C MAP2K2 UBN1 RP11-467J12.4 GJC2 AP2A2 TMEM240 TBC1D10B PABIR1 KLF16 CENPB NCOR2 EFR3A JOSD1 DDRGK1 RAPGEF1 HCN2
UBTF LTBP3 RFX1 MAP1S ZNF707 BORCS8-MEF2B DOHH VPS26B STX6 CCDC9 NOM1 ZNF628 SNX9 RTN4 TPGS1 PRR7 DNM2 CRTC1 ZFAND3 CARS2 ZNF205 IZUMO4 RNF166 MGRN1 R3HDM4
MBD3 PRICKLE3 ZDHHC1 MAPKAP1 MAF1 IQCE RAC3 AMH TMEM181 EPN1 SMURF2P1 KLC1 AJM1 TEX22 SLC12A9 C6orf47 ZDHHC5 PLEKHM1 PAGR1 MARK4 NDFIP1 GOPC XBP1 CIC PDF
CCDC87 RASL11A TCP11L1 OGFOD3 INF2 MIB2 SH2B2 MAPK7 EVA1B AP2A1 NPEPL1 DNAJB2 UBALD1 NPW RUSC1 LRCH4 MMP25 HSF1 OGFR GPN2 PSMD3 KDM4B BRF1 ZBTB45 CANT1
DMWD
